Organism: Homo sapiens
Source: Enrichr library CORUM
Set type: subunits of a protein complex or assembly
Resource: http://mips.helmholtz-muenchen.de/genre/proj/corum/

Genes (9):
NUP37, NUP85, SEC13, NUP43, NUP98, NUP107, SEH1L, NUP133, NUP160

Set: Nup 107-160 subcomplex (human)
